Organism: Dictyostelium discoideum
Source: Gene Ontology annotations
Aspect: biological process
Evidence codes: IBA biological aspect of ancestor

Genes annotated directly (2):
- DDB_G0268216 (hypothetical protein): involved in, IBA
- hop2 (hypothetical protein): involved in, IBA

Further genes annotated to more specific terms (1):
- msh5 (DNA mismatch repair protein)

GO term: homologous chromosome pairing at meiosis
The meiotic cell cycle process where side by side pairing and physical juxtaposition of homologous chromosomes is created during meiotic prophase. Homologous chromosome pairing begins when the chromosome arms begin to pair from the clustered telomeres and ends when synaptonemal complex or linear element assembly is complete.
Identifier: GO:0007129
Parent terms: is a chromosome organization involved in meiotic cell cycle; part of homologous chromosome segregation
Child terms with annotated genes: chiasma assembly (1)
